Organism: Mus musculus (genes given as human orthologs)
Source: Harmonizome dataset Allen Brain Atlas Adult Mouse Brain Tissue Gene Expression Profiles
Set type: tissue
Association: gene-tissue associations by differential expression of gene across tissues
Measurement: gene expression by in situ hybridization

High expression (439):
RETSAT, NDUFS3, ADRA2B, CLP1, DGKA, BZW1, RAB28, INAVA, PIAS2, SENP2, SREK1, RPRD1A, RNF141, PJA2, CXXC1, LZTR1, DBNDD2, RASL10A, REEP2, IL10, VPS45, WIPI1, MVP, SMIM1, RPL17,
MRPL3, RRP15, SLF2, PDS5A, INVS, ZBTB17, FUCA1, BTN2A2, RAB33B, CDH19, MCM6, BPTF, NSF, CIITA, UBALD2, TSPOAP1, TAB2, MED17, P4HB, HAS1, SF3A3, CHCHD3, SYDE1, SBF1, EZH1,
RNF122, C12orf57, MRC1, LOC152586, LAPTM5, CTSF, ELMO2, TANC1, PPRC1, LCT, NUDT13, CDC40, LGALS4, TCF12, CYP7B1, METTL15, ANAPC16, NTNG2, CNOT3, ATL2, PLCD3, COPZ2, RNASE9, MCOLN1, DKK1,
EHD1, LMTK3, BNC1, ARCN1, PRDM5, FYCO1, FBXO25, PCMTD2, UNC45B, USP4, SEC24D, RRAS2, PROX1, AXDND1, NSUN7, FBH1, RNF4, SLCO4C1, TTPA, RBL2, RNF8, GPN1, PPP4R3B, UBXN1, COL4A6,
PPP1R11, INTS14, MAP7D3, ST18, PROS1, FAF2, SAMM50, TOGARAM1, SLITRK3, IL1RAP, EIF3L, SENP3, HEPHL1, CEP57L1, ATP2C1, DPY19L2, MIB2, GLIS3, TANGO2, SPIDR, ABCC8, CHORDC1, OR10C1, ELP2, CRACR2A,
GON4L, ZCCHC7, ITPKA, SFTPD, ACE2, CDC23, ERCC6L2, SHE, EIF3H, SNX4, RSL1D1, CARMIL1, WDR12, GRXCR1, SLC10A6, HRAS, TTC13, ATM, MOS, DSG4, OR4Q3, NOP2, SPATA25, OR51A7, TTLL10,
GANAB, RNASE11, SLC6A13, C2CD4C, C6orf62, SPON1, FKBP5, NEUROD4, SLC66A2, TNFRSF18, RAD51D, MPI, TNF, ZSWIM8, BANF1, RPL18A, TDO2, NID1, SAFB2, VTN, DTD2, GBP6, MUSTN1, MAD2L1, PKIA,
PRKAG3, KIAA1191, CDK5R1, ZFPM2, EGFL7, STON1, FAM174A, CCDC12, STXBP6, KRT5, SYS1, MNT, MGAT3, MFAP4, ZNF726, OR14J1, RNF19A, MECP2, CEL, CHD3, CRISP1, CERS6, PFN4, CLVS2, TBC1D22A,
VWF, TRRAP, IFT20, MYL9, BCL7A, DUSP18, FBXO24, ZNF512B, MECOM, BTC, ATF7IP2, NAGS, SPO11, DDX28, RHBDL2, SHMT2, DNAL4, SEC14L3, CYB5D2, MTCH1, PRDM2, CCDC17, CSF2RA, NARF, B9D2,
DSP, PDE4DIP, DDX31, KCNJ11, FHIT, NKIRAS2, UBE2D1, ANKH, CTSA, UBE2M, PABPC5, ZNF558, DYDC1, RUMY1, KLF13, SLC13A3, TGFBR2, TOMM6, SH3GL1, MBNL1, SCAF11, MPHOSPH10, PLCG1, CXCL6, IPPK,
SLC24A3, SIRT1, SPICE1, HPN, NUP93, FFAR3, AASS, DCPS, KLHL32, SPINT4, SAXO5, ONECUT1, ZNF518B, SIPA1L3, NAGLU, LRIG3, PYGB, RASIP1, CTDSPL2, DDX4, GJB6, IQGAP3, SP1, KPNA4, GCDH,
VPS18, HS2ST1, NELL1, TMEM120A, LRRTM4, DHX40, ABCC4, KIAA0232, ADAMTS20, TXK, SERPINI2, GARIN5B, CRLF1, OR4D5, TRIM9, BAG4, TMOD4, CENPI, SLC39A6, TMPRSS3, MOCS3, NPRL3, NFX1, SNX15, SLC6A20,
SARS2, SLC4A7, MRPS9, CAB39, EYA4, NTF3, OSER1, LTAP1, SLC7A14, PHEX, MRPL24, SEC11A, PIKFYVE, RBPMS, IFITM5, NFKBIB, LRCOL1, DNAJC28, SIN3B, INPP5B, WDR91, LY86, CCDC28B, NDUFS4, HAGH,
KLRG2, TBC1D20, HNRNPM, EIF5A, GPC4, NGRN, HDAC1, SRSF10, LYST, SNAP23, MSR1, SNTB2, ZSWIM4, MAP3K14, PALLD, PITX2, PDXP, MTDH, ICAM2, ENAM, ATP6V0A2, TMC5, SLC29A4, SELENBP1, GID4,
NOP53, SLC34A3, GGT7, HECA, EPHX3, UQCC6, TMEM174, MORN2, RFT1, C1QC, CFH, CD3D, LRRC69, FIGNL1, GDF15, CTBP2, ASAH1, TAOK1, SLC25A45, SMARCD2, TRPC6, ZBTB20, COL1A2, RBPJL, TIFA,
TSPO2, SPECC1, HS1BP3, VPS50, TNFAIP6, EPHA7, ACKR5, MMP28, OTOP3, RCC2, ZNF567, BCAS1, CLEC14A, UQCC4, C1orf52, TMEM41A, HINFP, NOB1, COQ8A, JMJD6, CNOT10, KRTDAP, VCAM1, TRPA1, KMT2C,
ANAPC1, OLFML3, COL1A1, PPP1R26, SLIT3, TMEM17, GPR160, CCDC85A, IQGAP2, MYOC, OR10A2, SH3BP5, FBXO47, PAX3, ZCCHC24, DUSP13B, EFTUD2, NUP160, ZBTB10, PSPC1, BLOC1S4, DDR2, ADCY7, SLC7A11, RIPOR1,
OR1M1, GFOD1, ZNF449, CNOT6, RINT1, SLC15A1, TNFRSF25, TCF7L1, BLOC1S6, INSIG2, PHIP, MINPP1, CLCN7, DDX41

Low expression (353):
GPRIN2, ACACB, CEP41, EPB41L5, ADM, SLC5A7, PRKAB1, GUCY2C, CHIA, GALNT4, TADA2A, CLCC1, HACD1, HM13, SNRPD2, NXPE4, ZBTB21, AP3S2, VWA5A, CASK, CFAP58, FDXR, KATNBL1, PCDHGA2, TLX2,
IMPA2, PPEF2, SEMA3A, FRG1, CRIPTO, PCYT1B, ALKBH1, HAUS4, ABHD2, GASK1A, B3GNT7, UBXN7, SPRYD4, DRC10, CD79A, PDIA2, ALPK2, PIGF, RAB3B, CLYBL, DHH, SUPT6H, ENTPD5, COX4I2, ALPG,
ATG12, ODF2L, ROS1, ARHGAP5, RIOX2, SLC18A3, HDAC4, BPIFA2, TEX22, INSL6, CYP24A1, KIF26A, MPP4, POLD2, GPR82, LYPD4, DNAH6, BIRC5, METTL18, KRTCAP2, AQP1, OSBPL1A, CPNE2, CSPP1, MRPS23,
CHST10, ENOX2, CCDC180, CCN4, MGMT, RFXANK, CABLES1, LMX1B, LAIR1, CCDC83, MYCT1, VEPH1, FILIP1, ZNF467, GSPT2, PELI3, ABCB4, CFAP68, BPI, PDE6B, CNR2, SLC7A5, ZBTB24, DHRS9, CHST4,
CD320, ADAM19, NCAPG, ZNF688, VPREB3, KRT17, PTGR1, D2HGDH, NPB, RCC1L, ZNF208, SLC35F6, C10orf90, SRBD1, SYDE2, INHBA, INSL5, DIO3, IPO13, PLCB3, TEX38, ANKUB1, TSR3, NOL4, PARD6G,
BARX2, GLTPD2, RAB7A, GPR6, PLET1, NSUN6, TMEM117, C1orf74, DLX1, WWP2, PTPDC1, PYY, ANAPC13, SIRT4, TPP2, IQCJ, APCS, GALNT7, SNX31, RAB22A, BCAT2, GAREM2, LGALS1, SMPX, NTN3,
PGAP3, MCM3, HSD17B10, LRRC63, ACCS, EVX1, ZBTB22, MCRS1, ZNF879, SLC25A31, RHBDF1, PIK3C2A, RNASEH1, NDUFA7, XPC, AKR1D1, SLC67A2, EDEM1, GHDC, ITGAD, UFSP1, GSTA3, KRT18, IFIT1, TNK1,
CCDC18, GARIN5A, EGF, H2AC15, DNAAF6, ITGA2B, ADAMTSL2, LDLRAD4, PLAAT1, PKD2L2, NUDCD3, PCSK9, CCDC32, LYRM9, SHQ1, SPMIP9, ARL6, SH3PXD2A, CYP17A1, KDM5D, HOXB1, GRIN3B, RNF224, MLF1, KIF12,
LHFPL1, KCNK4, ANKRD28, ENTPD8, C22orf23, MRPS11, BYSL, NANOS2, CFAP65, H2BC10, MTHFR, BBOX1, IFT74, CCL22, TMA7, HYPK, TAS2R41, PIERCE1, SLC17A2, ZKSCAN8, MED31, CEPT1, HOMER2, SOSTDC1, SUPT3H,
MLXIPL, SMYD3, BCORL1, PKD1L2, HOXA2, B3GNT8, GIMAP4, ARF4, EPM2A, FAM76B, CNGA2, NSMCE1, CFAP20, MORN5, PPIH, PITHD1, ATIC, TEX12, CXCL16, CDH1, RGS20, ZMYND10, CMPK1, S1PR4, MOB3A,
MUC13, BTK, DCAF10, IL36A, USP43, NPFF, PON3, ACTL6A, TEX261, ARMCX5, MEP1A, USO1, ZSWIM3, BID, AANAT, TSPAN15, GCNT1, LAT2, XKR8, BTLA, METTL22, TRHR, RPP14, MAOB, FBXO46,
KRT71, RPL7L1, BACE2, NUF2, APMAP, SLC5A11, AKR1C3, CASC3, ZCCHC4, LRRC72, CRADD, MACO1, ALK, CRYZ, CMC2, ATG2A, CFAP300, CUL5, PPP2R2B, PATL1, PLA2G4A, PEX11B, TMEM232, GRHL2, TAF1D,
APOC2, COL4A2, CDCA7, VDR, CD86, LRRC14, TM6SF1, ACBD4, SOCS6, LRRC58, PNPLA2, IPO5, SLC30A4, EHF, CEP70, SYNC, MTARC2, ROPN1L, RINL, CLEC18B, FABP3, GALNT1, EIF4G3, SLC44A3, TBX6,
SRXN1, RASA2, MAPK1IP1L, MAEL, CRHR2, DRC9, NR5A1, TOGARAM2, ORC2, FBP2, SSR4, COQ8B, MARCO, DNAH2, DUSP29, FKBP11, ZC2HC1B, BOC, ASH1L, SLC33A2, TMEM53, ATP1B4, TFF3, ZSCAN20, AAR2,
CFAP418, CENPN, HMGCLL1

Gene list: superficial stratum of CoPL
